# K63-linked polyubiquitin modification-dependent protein binding

Organism: Homo sapiens
Source: Harmonizome dataset GO Molecular Function Annotations 2025
Set type: molecular function
Association: gene-molecular function associations from curated gene annotations
Measurement: association by literature curation

Genes (24):
ASCC2, ATRIP, FAAP20, IKBKE, IKBKG, MINDY2, OPTN, OTUD7A, OTUD7B, PARP10, PRPF8, RNF168, RNF169, RNF31, SPRTN, SQSTM1, TAB2, TAB3, TNFAIP3, UIMC1, WDR81, ZBTB1, ZRANB1, ZRANB3

Link: http://amigo.geneontology.org/amigo/term/GO:0070530
